Echis multisquamatus: curated Gene Ontology annotations
Source: UniProt-GOA
Evidence codes: EXP inferred from experiment

extracellular region (cellular component, GO:0005576)
- Q7T2Q0 (Snaclec EMS16 subunit beta): located in, EXP PMID:12944366; located in, EXP PMID:10933804
- Q7T2Q1 (Snaclec EMS16 subunit alpha): located in, EXP PMID:12944366; located in, EXP PMID:10933804
